Transcription factor: TBX19 (T-box transcription factor 19)
Species: Homo sapiens
Database: ChEA3 tissue library, colon
Content: genes co-expressed with the factor in samples of this tissue

Co-expressed genes (300):
UBQLNL, ARPP21, RP3-364H10.1, EEF1A1P37, APOOP3, DUXAP3, MTND4LP26, CYCSP5, KRT8P27, CTD-2015H6.2, RP11-195C7.3, RP11-402G3.4, PAX1, NLRP9P1, RP13-643D4.1, TBCAP2, VN1R93P, ELL2P2, CCER1, OR4C10P, LEUTX, MIX23P5, RP11-287J9.1, PAICSP3, AHCYP5,
SKP1P3, OR6N2, AP000275.64, OR7E21P, FAM197Y4, RP11-492C2.1, HMGB3P5, CYP2C44, RP11-18O11.1, FDPSP5, SPINT3, CTD-2014N11.2, RP11-151H2.1, CSN1S2AP, RP11-84O12.3, SCGB1D5P, RP11-60C6.3, CYP4F9P, C11orf40, OR7E24, OR4A1P, GOLGA6L16P, RP11-696L21.2, RP11-87N24.1, OR51A3P,
RP11-82O2.2, HMGB1P30, DUSP13B, KCTD9P4, RP11-697N18.2, ZNF732, AC018892.8, RP11-3B12.4, RP11-1003J3.1, RP11-640N20.9, MTND1P18, IFITM8P, SOST, RP11-428P16.3, TRGVB, RP11-475E11.2, AP1S2P1, PRAMEF25, SMPD4P2, RP11-269M20.2, PEBP1P3, VN1R74P, RP11-526K21.2, MTND4P29, RP11-674E16.1,
AC068287.1, USP9YP29, UBE2V1P11, SUMO2P7, AC009237.4, RAP1BP3, RP11-318G8.2, RP11-795A2.2, RP11-702C7.2, RP11-235G24.2, LARP7P4, MTND4LP18, AC007325.1, HAUS6P2, RPSAP65, OR2J4P, PRG3, RP11-115M14.1, OR51C4P, AC092570.3, GSTA12P, KRTAP1-1, RP11-174C7.1, CTB-147N14.7, UGT2B25P,
MTCO3P30, DNAJC19P7, NXNL1, CR769776.3, ZNF736P10Y, CDY5P, CDY9P, RP11-598O12.1, RP11-232D9.1, TMEM256P2, OR5M4P, RP11-14J7.1, RP11-168P6.2, OR6C72P, SPATA4, RPL17P3, KRT18P50, EEF1B2P5, CTC-661I16.2, USP9YP5, PRDX3P3, PROP1, RP11-468N14.1, ELOCP23, RP11-361F19.1,
RP11-163O19.10, AC006335.2, RP11-402D21.3, PSMC1P12, MTATP6P30, TRMT112P4, AP000445.2, RP11-415H23.4, ZDHHC20P4, KRT43P, RP11-107C16.2, ALG1L15P, NF1P1, RP11-164A6.1, OR10G9, RP11-299H22.3, AC093106.6, TRIM60P18, ATP5MC1P8, CFTRP1, ATP5PFP1, AC004941.5, RP11-240E2.2, RP11-372E1.7, MTCO1P17,
ISCUP1, CR848007.5, RBMY2AP, IGHVII-74-1, ECT2L, RP11-430A19.2, AC011155.1, RP11-3K24.2, RP11-25D10.2, CRIPTOP4, NR6A1, IGKV2D-19, IGKV2-19, AC007919.19, PYHIN5P, RP11-301A5.2, RBMY2CP, RBMY2DP, TECTB, RP11-134L4.2, RP11-247I13.6, B4GALNT2P1, RP5-964H19.2, RP11-345J4.1, SETP21,
ZSCAN4, RP11-719K4.7, RP3-412A9.12, CTD-2014N11.3, RP11-313M3.1, TPM4P1, RPL31P33, RP11-111F5.6, RP11-651J20.1, RP11-449H3.2, RP11-417J1.3, RP11-56O18.1, KB-1562D12.2, PNPT1P2, RNF6P1, TAB3P1, OR4N2, PLCZ1, SLC7A13, RPL7P52, ANKRD62P1, RP11-420B22.2, RP11-178A10.3, RS1, TERF1P5,
TARDBPP2, PHKBP2, CTD-2014N11.1, CTB-16J4.1, SPDYE19P, TRIM49D1, TRPC7, RP11-831F12.4, ASB15, OR1N2, OCM, UBE2V1P5, SIGLECL1, CUZD1, RP4-673D20.6, RP11-628J14.1, RPSAP67, PSMC1P7, FAM8A3P, ANKRD26P3, LYZL4, C4orf51, RP1-39G22.4, RPL23AP62, RP11-114M5.3,
AC004158.1, MAP1LC3BP1, SEC63P2, CFTRP3, CYCSP11, RP11-409K15.1, RP11-1042B17.2, RPS7P5, ANKK1, RBMY2WP, TOPORSLP, RBMY2XP, UBE2V2P3, GABRG3, OR2T6, RP11-1029F8.1, FRG2B, HSPE1P16, RP11-288C17.3, RP11-162O14.1, RP11-162O14.2, PDLIM1P1, RP11-468O2.1, RP11-391J13.1, RP13-644M16.3,
MTCYBP14, CNTN5, RBMY2BP, OR10V2P, HNRNPA3P16, PSMC1P11, RP11-131J4.12, RP11-588F10.1, MXRA5Y, BNIP3P34, RP11-629B11.4, MEI4, TOB2P1, TRIM48, RP11-104D21.2, RP11-1E11.2, TPT1P3, RP4-675G8.3, PSPN, FABP5P6, FAM106A, KERA, GU182352.1, CACNA1S, RP11-508N22.6,
RP1-272E8.1, RP11-567O18.1, PRR27, RP4-635A23.3, YPEL5P2, TMOD4, RP11-231E6.3, RP11-536C10.13, RP11-195C7.2, TRIM51HP, TTLL8, RPS24P18, AGGF1P10, OR56A1, PMCHL1, MTCYBP24, RP1-179N16.3, CD300LD, AC097713.5, BRINP1, PROX2, RPS12P18, CTC-461H2.3, RP11-123C5.5, RP11-29O13.1
